Central Core Myopathy (disorder)
Homo sapiens, DisGeNET, all sources

UMLS: C0751951
Class: Disease or Syndrome

Score 0.3 or more (1):
RYR1

Score 0.1 to 0.3 (9):
- LMNA (lamin A/C)
- CHKB (choline kinase beta)
- FKTN (fukutin)
- ITGA7 (integrin subunit alpha 7)
- LARGE1 (LARGE xylosyl- and glucuronyltransferase 1)
- POMT1 (protein O-mannosyltransferase 1)
- B4GAT1 (beta-1,4-glucuronyltransferase 1)
- POMGNT1 (protein O-linked mannose N-acetylglucosaminyltransferase 1 (beta 1,2-))
- FKRP (fukutin related protein)

Score below 0.1, mostly text-mined (34):
RUNX2 SLC26A3 RYR2 SELENON CACNA1S EPHA3 MYH7 ACACA ACTB ALDH2 ARVD3 ATP2A1 DNM2 ELANE FKBP1A FKBP1AP1 FKBP1AP2 FKBP1AP3 FKBP1AP4 IL6 IL17A MYL3 NFATC1 PRKAA1 PRKAA2
PRKAB1 SCN5A STK11 MYOT BMS1 ADAMTS13 SIRT1 TNNI3K MED25
